Set: somatic precursor cell
Species: Drosophila melanogaster
Database: FlyEnrichr library Anatomy GeneRIF
Set type: genes linked to the term through PubMed papers that mention both

Genes (16):
lncRNA:flam hh aub Egfr fs(1)Yb Mdr49 goe Piezo Ggamma1 armi Zfrp8 wun shf drosha Cbl pasha
